GO term: regulation of fatty acid oxidation
Species: Xenopus laevis
Database: Gene Ontology annotations
Description: Any process that modulates the frequency, rate or extent of fatty acid oxidation.
Identifier: GO:0046320
Parent terms: is a regulation of fatty acid metabolic process
Regulates: regulates fatty acid oxidation
Child terms with annotated genes: regulation of fatty acid beta-oxidation (1); positive regulation of fatty acid oxidation (1); negative regulation of fatty acid oxidation (2)
Aspect: biological process
Evidence codes: IEA electronic annotation

Genes annotated directly (1):
- mlycd.S (malonyl-CoA decarboxylase S homeolog): acts upstream of or within, IEA

Further genes annotated to more specific terms (3):
- etfbkmt.S (electron transfer flavoprotein subunit beta lysine methyltransferase S homeolog)
- klhl25.L (kelch like family member 25 L homeolog)
- sox9.S (SRY-box 9 S homeolog)
